518 min post first-cleavage Ce
Caenorhabditis elegans, WormBase development annotations

The time period encompassing the 518th minute post first cleavage at 20 Centigrade with respect to Sulston's lineage tree.

Identifier: WBls:0000629
Parent terms: is a occurrent; is a C. elegans life stage occurring during 2-fold embryo; part of 2-fold embryo Ce

Genes expressed at this stage: WBPaper00040986 (56):
alr-1, ama-1, attf-4, C25D7.10, C50F7.5, cdc-5L, ceh-16, ceh-21, ceh-41, ceh-43, ceh-6, cep-1, cnd-1, dhhc-10, die-1, dsl-1, egl-27, egl-5, elt-1, elt-6, eor-1, F21D5.9, fkh-4, gadr-1, ges-1,
glp-1, lin-26, lin-39, lsy-27, mab-5, madf-10, mnm-2, moe-3, myrf-2, nfyb-1, nhr-171, nhr-23, nhr-25, nhr-49, nhr-68, nhr-69, pal-1, pgp-3, pha-4, R144.3, rad-54.L2, rbm-26, saeg-2, sdz-28, sup-37,
swsn-7, tbx-8, tps-2, ttx-3, unc-130, zip-8
